Organism: Homo sapiens
Source: Harmonizome dataset CTD Gene-Disease Associations
Set type: disease
Association: gene-disease associations by manual literature curation
Measurement: association by literature curation

Genes (31):
ADCYAP1, FOS, SLC22A2, OPRM1, BAX, TH, ACHE, HTR1A, CRH, NPY, EGR1, PRL, IL1B, MAPK3, MAPK1, CASP3, DRD2, TNF, CHRM2, CALCA, CHRM4, BCHE, KCNH2, GABRA1, BCL2,
CYP2D6, DRD1, JUN, BDNF, CHAT, POMC

Gene list: Miosis
Abnormal (non-physiological) constriction of the pupil. (Human Phenotype Ontology, HP_0000616)
Link: http://ctdbase.org/detail.go?type=disease&acc=MESH:D015877
